Organism: Gallus gallus
Source: Gene Ontology annotations
Aspect: biological process
Evidence codes: IEA electronic annotation

Genes annotated directly (2):
- FASTKD1 (FAST kinase domains 1): involved in, IEA
- MYG1 (MYG1 exonuclease): involved in, IEA

Further genes annotated to more specific terms (45):
A0A8V0YNK0, A0A8V1AAU9, AARS2, ANGEL2, C1QBP, CDK5RAP1, DARS2, EARS2, ELAC2, FASTK, FASTKD2, FASTKD3, FASTKD5, GTPBP3, LOC101750690, LRPPRC, MRPL12, MTERF2, MTO1, MTPAP, NSUN4, PDE12, PNPT1, POLRMT, PRORP,
PTCD1, REXO2, RPUSD4, SARS2, SLC25A33, SLIRP, SUPV3L1, TBRG4, TFAM, TFB1M, TFB2M, TRIT1, TRMT10C, TRMT5, TRMT61B, TRMU, TRNT1, TRUB2, TWNK, YARS2

GO term: mitochondrial RNA metabolic process
The chemical reactions and pathways involving RNA transcribed from the mitochondrial genome and occurring in the mitochondrion.
Identifier: GO:0000959
Parent terms: is a RNA metabolic process
Child terms with annotated genes: mitochondrial RNA catabolic process (6); mitochondrial RNA processing (25); mitochondrial transcription (9); transcription initiation at mitochondrial promoter (4); termination of mitochondrial transcription (1); tRNA aminoacylation for mitochondrial protein translation (7); mitochondrial mRNA processing (2); mitochondrial tRNA processing (13); mitochondrial RNA modification (12)
